Organism: Homo sapiens
Source: miEAA, miRWalk GO mature

microRNAs (75):
- hsa-miR-877-3p
- hsa-miR-25-3p
- hsa-miR-484
- hsa-miR-766-3p
- hsa-miR-133a-3p
- hsa-miR-142-3p
- hsa-miR-1236-3p
- hsa-miR-615-3p
- hsa-miR-454-3p
- hsa-miR-214-3p
- hsa-miR-339-5p
- hsa-miR-409-3p
- hsa-miR-633
- hsa-miR-1229-3p
- hsa-miR-335-5p
- hsa-miR-125b-5p
- hsa-miR-10b-5p
- hsa-miR-181b-5p
- hsa-miR-744-5p
- hsa-miR-203a-3p
- hsa-miR-302a-3p
- hsa-miR-16-5p
- hsa-miR-222-3p
- hsa-miR-124-3p
- hsa-miR-221-3p
- hsa-miR-21-5p
- hsa-miR-193b-3p
- hsa-miR-24-3p
- hsa-miR-451a
- hsa-miR-455-3p
- hsa-miR-320a-3p
- hsa-miR-612
- hsa-miR-26b-5p
- hsa-miR-149-3p
- hsa-miR-129-5p
- hsa-miR-34a-5p
- hsa-miR-9-5p
- hsa-miR-155-5p
- hsa-miR-324-5p
- hsa-miR-504-5p
- hsa-miR-125a-5p
- hsa-miR-421
- hsa-miR-192-5p
- hsa-miR-15b-5p
- hsa-miR-30b-5p
- hsa-miR-29b-3p
- hsa-miR-1285-3p
- hsa-miR-494-3p
- hsa-miR-485-5p
- hsa-miR-7-5p
- hsa-miR-302c-3p
- hsa-miR-1296-5p
- hsa-miR-608
- hsa-miR-302d-3p
- hsa-miR-19a-3p
- hsa-miR-27a-3p
- hsa-miR-1-3p
- hsa-miR-92a-3p
- hsa-miR-605-5p
- hsa-miR-210-3p
- hsa-miR-380-5p
- hsa-miR-143-3p
- hsa-miR-215-5p
- hsa-miR-98-5p
- hsa-miR-127-3p
- hsa-miR-18a-5p
- hsa-miR-30e-3p
- hsa-miR-149-5p
- hsa-miR-302b-3p
- hsa-miR-30d-5p
- hsa-miR-185-5p
- hsa-miR-150-5p
- hsa-miR-128-3p
- hsa-let-7b-5p
- hsa-miR-15a-5p

microRNA set: GO0000060 protein import into nucleus translocation
